Organism: Homo sapiens
Source: Harmonizome dataset TargetScan Predicted Conserved microRNA Targets
Set type: microRNA
Association: target gene-microRNA associations predicted using conserved miRNA seed sequences
Measurement: association by computational motif search

Genes (148):
- CHRNE (cholinergic receptor nicotinic epsilon subunit)
- P2RY13 (purinergic receptor P2Y13)
- RIC3 (RIC3 acetylcholine receptor chaperone)
- SENP5 (SUMO specific peptidase 5)
- GATM (glycine amidinotransferase)
- POU2F2 (POU class 2 homeobox 2)
- DPYSL3 (dihydropyrimidinase like 3)
- MN1 (MN1 proto-oncogene, transcriptional regulator)
- USP43 (ubiquitin specific peptidase 43)
- OARD1 (O-acyl-ADP-ribose deacylase 1)
- CCSER2 (coiled-coil serine rich protein 2)
- MAP3K8 (mitogen-activated protein kinase kinase kinase 8)
- SMC5 (structural maintenance of chromosomes 5)
- INTS6 (integrator complex subunit 6)
- SCRT2 (scratch family transcriptional repressor 2)
- UBE4A (ubiquitination factor E4A)
- MAFG (MAF bZIP transcription factor G)
- RIOK2 (RIO kinase 2)
- IDE (insulin degrading enzyme)
- P3H3 (prolyl 3-hydroxylase 3)
- JAK1 (Janus kinase 1)
- SDC2 (syndecan 2)
- NDRG3 (NDRG family member 3)
- SLC39A11 (solute carrier family 39 member 11)
- UBE2Q2 (ubiquitin conjugating enzyme E2 Q2)
- RTF1 (RTF1 homolog, Paf1/RNA polymerase II complex component)
- CD79A (CD79a molecule)
- CA12 (carbonic anhydrase 12)
- PRKAR1A (protein kinase cAMP-dependent type I regulatory subunit alpha)
- HEPACAM (hepatic and glial cell adhesion molecule)
- GPR65 (G protein-coupled receptor 65)
- STAT3 (signal transducer and activator of transcription 3)
- FRAS1 (Fraser extracellular matrix complex subunit 1)
- MARCHF4 (membrane associated ring-CH-type finger 4)
- ERGIC1 (endoplasmic reticulum-golgi intermediate compartment 1)
- PPME1 (protein phosphatase methylesterase 1)
- USP47 (ubiquitin specific peptidase 47)
- MIR1915HG (MIR1915 host gene)
- AREL1 (apoptosis resistant E3 ubiquitin protein ligase 1)
- DNAL1 (dynein axonemal light chain 1)
- DCX (doublecortin)
- FXYD6 (FXYD domain containing ion transport regulator 6)
- TOM1L2 (target of myb1 like 2 membrane trafficking protein)
- PELI2 (pellino E3 ubiquitin protein ligase family member 2)
- NUDT8 (nudix hydrolase 8)
- MAP3K13 (mitogen-activated protein kinase kinase kinase 13)
- TBC1D22B (TBC1 domain family member 22B)
- CSNK1D (casein kinase 1 delta)
- ORAI3 (ORAI calcium release-activated calcium modulator 3)
- GABRA4 (gamma-aminobutyric acid type A receptor subunit alpha4)
- RASGEF1B (RasGEF domain family member 1B)
- CRISPLD1 (cysteine rich secretory protein LCCL domain containing 1)
- GIT1 (GIT ArfGAP 1)
- KIAA0753 (KIAA0753)
- TOR1AIP2 (torsin 1A interacting protein 2)
- MAP3K9 (mitogen-activated protein kinase kinase kinase 9)
- FADS1 (fatty acid desaturase 1)
- RNF121 (ring finger protein 121)
- ELK1 (ETS transcription factor ELK1)
- BMPR2 (bone morphogenetic protein receptor type 2)
- SMARCAD1 (SNF2 related chromatin remodeling ATPase with DExD box 1)
- INO80E (INO80 complex subunit E)
- TLK2 (tousled like kinase 2)
- PPT2 (palmitoyl-protein thioesterase 2)
- WASF3 (WASP family member 3)
- SCNN1B (sodium channel epithelial 1 subunit beta)
- SPATA2 (spermatogenesis associated 2)
- FRAT2 (FRAT regulator of Wnt signaling pathway 2)
- ZMYND11 (zinc finger MYND-type containing 11)
- RNF144A (ring finger protein 144A)
- ATP6V1C2 (ATPase H+ transporting V1 subunit C2)
- ADGRL1 (adhesion G protein-coupled receptor L1)
- DOC2A (double C2 domain alpha)
- EMX1 (empty spiracles homeobox 1)
- KCTD21 (potassium channel tetramerization domain containing 21)
- CRKL (CRK like proto-oncogene, adaptor protein)
- ABL1 (ABL proto-oncogene 1, non-receptor tyrosine kinase)
- MAGED2 (MAGE family member D2)
- MARCHF1 (membrane associated ring-CH-type finger 1)
- ZNF664 (zinc finger protein 664)
- KIAA0930 (KIAA0930)
- CUL5 (cullin 5)
- HMGB1 (high mobility group box 1)
- CHST11 (carbohydrate sulfotransferase 11)
- PJA2 (praja ring finger ubiquitin ligase 2)
- FAM199X (family with sequence similarity 199, X-linked)
- NOVA1 (NOVA alternative splicing regulator 1)
- ATP11A (ATPase phospholipid transporting 11A)
- MARK2 (microtubule affinity regulating kinase 2)
- GALNT16 (polypeptide N-acetylgalactosaminyltransferase 16)
- CELF1 (CUGBP Elav-like family member 1)
- HMGXB3 (HMG-box containing 3)
- CDK2AP2 (cyclin dependent kinase 2 associated protein 2)
- FAM216B (family with sequence similarity 216 member B)
- NAA50 (N-alpha-acetyltransferase 50, NatE catalytic subunit)
- SPTBN1 (spectrin beta, non-erythrocytic 1)
- UQCRB (ubiquinol-cytochrome c reductase binding protein)
- LCOR (ligand dependent nuclear receptor corepressor)
- TMEM121B (transmembrane protein 121B)
- MIER1 (MIER1 transcriptional regulator)
- CUX1 (cut like homeobox 1)
- PCDHGB1 (protocadherin gamma subfamily B, 1)
- PCDHGC4 (protocadherin gamma subfamily C, 4)
- PCDHGA6 (protocadherin gamma subfamily A, 6)
- PCDHGB2 (protocadherin gamma subfamily B, 2)
- PCDHGA9 (protocadherin gamma subfamily A, 9)
- PCDHGA10 (protocadherin gamma subfamily A, 10)
- PCDHGA12 (protocadherin gamma subfamily A, 12)
- PCDHGA7 (protocadherin gamma subfamily A, 7)
- PCDHGA4 (protocadherin gamma subfamily A, 4)
- PCDHGA5 (protocadherin gamma subfamily A, 5)
- PCDHGC3 (protocadherin gamma subfamily C, 3)
- PCDHGB6 (protocadherin gamma subfamily B, 6)
- PCDHGA11 (protocadherin gamma subfamily A, 11)
- PCDHGA8 (protocadherin gamma subfamily A, 8)
- PCDHGB3 (protocadherin gamma subfamily B, 3)
- PCDHGA3 (protocadherin gamma subfamily A, 3)
- PCDHGA2 (protocadherin gamma subfamily A, 2)
- PCDHGA1 (protocadherin gamma subfamily A, 1)
- PCDHGC5 (protocadherin gamma subfamily C, 5)
- PCDHGB4 (protocadherin gamma subfamily B, 4)
- PCDHGB5 (protocadherin gamma subfamily B, 5)
- PCDHGB7 (protocadherin gamma subfamily B, 7)
- RAPH1 (Ras association (RalGDS/AF-6) and pleckstrin homology domains 1)
- PLXNA2 (plexin A2)
- ANKRD52 (ankyrin repeat domain 52)
- SCN2B (sodium voltage-gated channel beta subunit 2)
- FAIM2 (Fas apoptotic inhibitory molecule 2)
- DOK6 (docking protein 6)
- NEMP1 (nuclear envelope integral membrane protein 1)
- C11orf87 (chromosome 11 open reading frame 87)
- PRKCA (protein kinase C alpha)
- TAOK1 (TAO kinase 1)
- JARID2 (jumonji and AT-rich interaction domain containing 2)
- KLF12 (KLF transcription factor 12)
- SRGAP1 (SLIT-ROBO Rho GTPase activating protein 1)
- HNF1A (HNF1 homeobox A)
- MTMR3 (myotubularin related protein 3)
- N4BP1 (NEDD4 binding protein 1)
- SHISA6 (shisa family member 6)
- NRIP1 (nuclear receptor interacting protein 1)
- SSR3 (signal sequence receptor subunit 3)
- PGM2L1 (phosphoglucomutase 2 like 1)
- NOL4L (nucleolar protein 4 like)
- NPTXR (neuronal pentraxin receptor)
- VCL (vinculin)
- NUFIP2 (nuclear FMR1 interacting protein 2)
- IPO9 (importin 9)

Gene set: hsa-miR-3677-5p
Link: http://www.targetscan.org/cgi-bin/targetscan/vert_70/targetscan.cgi?mirg=hsa-miR-3677-5p
